body posture amplitude decreased WBPhenotype:0002292
Caenorhabditis elegans, WormEnrichr library Phenotypes WormBase 2018

Set type: genes associated with a phenotype

Genes (132):
egl-28, dpy-20, egl-40, egl-42, lev-8, npr-9, 21ur-14100, unc-108, ins-22, egl-47, unc-75, egl-31, nlp-17, egl-27, flp-25, unc-103, egl-20, gar-2, 21ur-2262, nlp-2, unc-40, tom-1, egl-18, snf-8, snf-6,
flp-7, C27H5.9, egl-17, flp-20, sma-2, egl-8, gly-2, goa-1, ocrl-1, trpa-2, trpa-1, del-1, C38D9.2, unc-79, egl-12, 21ur-4646, tbh-1, nca-2, sem-4, 21ur-8078, nlp-3, pdl-1, acc-4, flp-28, sma-3,
unc-42, ins-2, asp-9, daf-3, flp-3, dat-1, M01A10.7, osm-9, apb-1, syg-1, egl-6, flp-17, unc-7, T14B1.1, unc-9, acr-19, flp-11, trp-1, syg-2, egl-23, nlp-12, gld-1, unc-116, unc-80, nlp-8,
21ur-4260, unc-89, C27H5.10, flp-10, acr-18, egl-19, pkc-1, unc-77, delm-1, unc-69, gpa-17, flp-19, ocr-4, W07E11.1, mod-5, T01B6.1, npr-20, flp-6, ins-3, unc-98, pcca-1, nlp-15, nlp-14, unc-60, npr-10,
odr-3, ins-18, 21ur-7268, nlp-18, flp-9, flp-1, lev-1, gpa-16, unc-30, unc-18, trp-2, nlp-20, flr-1, unc-2, E02H1.1, unc-26, npr-12, ins-16, unc-68, lin-39, npr-1, npr-8, eat-16, unc-8, octr-1,
dop-4, tyra-2, del-9, pmk-1, 21ur-5158, ins-31, ins-15
